Assembly Of The HIV Virion
Homo sapiens, Enrichr library Reactome Pathways 2024

Set type: genes taking part in a curated pathway
Resource: https://reactome.org/download-data

Genes (24):
ERVW-1, FURIN, GAG, GAG-POL, MVB12A, MVB12B, NMT2, PPIA, REV, RPS27A, S100B, SGTA, TSG101, UBA52, UBAP1, UBB, UBC, VIF, VPR, VPS28, VPS37A, VPS37B, VPS37C, VPS37D
